Cell type: Tumor-initiating stem cell, Intestine, Invasive adenocarcinoma
Species: Mus musculus
Database: CellMarker 2.0
Papers: Tumor-initiating stem cell shapes its microenvironment into an immunosuppressive barrier and pro-tumorigenic niche. Cell reports 2021 (PMID 34496236)
Tissue: Intestine
Condition: Invasive adenocarcinoma

Marker genes (2):
- Cd24a (CD24a antigen): experiment (PMID 34496236)
- Cd44 (CD44 antigen): experiment (PMID 34496236)
